proton-transporting V-type ATPase complex
Xenopus tropicalis, Gene Ontology annotations

A proton-transporting two-sector ATPase complex that couples ATP hydrolysis to the transport of protons across a concentration gradient. The resulting transmembrane electrochemical potential of H+ is used to drive a variety of (i) secondary active transport systems via H+-dependent symporters and antiporters and (ii) channel-mediated transport systems. The complex comprises a membrane sector (V0) that carries out proton transport and a cytoplasmic compartment sector (V1) that catalyzes ATP hydrolysis. V-type ATPases are found in the membranes of organelles such as vacuoles, endosomes, and lysosomes, and in the plasma membrane.

Identifier: GO:0033176
Synonyms: hydrogen-translocating V-type ATPase complex
Parent terms: is a proton-transporting two-sector ATPase complex; is a cation-transporting ATPase complex; is a ATPase complex
Child terms with annotated genes: vacuolar proton-transporting V-type ATPase complex (16); proton-transporting V-type ATPase, V0 domain (10); proton-transporting V-type ATPase, V1 domain (11); plasma membrane proton-transporting V-type ATPase complex (2)
Aspect: cellular component
Evidence codes: IBA biological aspect of ancestor; IEA electronic annotation

Genes annotated directly (4):
- atp6ap1 (ATPase, H+ transporting, lysosomal accessory protein 1, gene 1): part of, IBA
- atp6ap1.2 (ATPase, H+ transporting, lysosomal accessory protein 1, gene 2): part of, IBA
- atp6ap1l (ATPase, H+ transporting, lysosomal accessory protein 1-like): part of, IBA
- atp6v1d (ATPase, H+ transporting, lysosomal 34kDa, V1 subunit D): part of, IEA; IBA

Further genes annotated to more specific terms (21):
atp6v1b2, atp6v0d1, atp6v1f, atp6v0a1, atp6v0b, atp6v0d2, atp6v1c2, atp6v0a4, atp6v0c, atp6v0e1, atp6v1g1, atp6v0e2, atp6v1a, atp6v1g2, atp6v1h, atp6v1b1, tcirg1, atp6v1al, atp6v1g3, atp6v1c1, atp6v0a2
